# protein kinase C activity

Organism: Homo sapiens
Source: Harmonizome dataset GO Molecular Function Annotations 2023
Set type: molecular function
Association: gene-molecular function associations from curated gene annotations
Measurement: association by literature curation

Catalysis of the reaction: ATP + a protein = ADP + a phosphoprotein. This reaction requires diacylglycerol. (Gene Ontology, GO_0004697)

Genes (15):
- CCL3 (C-C motif chemokine ligand 3)
- PKN1 (protein kinase N1)
- PRKCA (protein kinase C alpha)
- PRKCB (protein kinase C beta)
- PRKCD (protein kinase C delta)
- PRKCE (protein kinase C epsilon)
- PRKCG (protein kinase C gamma)
- PRKCH (protein kinase C eta)
- PRKCI (protein kinase C iota)
- PRKCQ (protein kinase C theta)
- PRKCZ (protein kinase C zeta)
- PRKD1 (protein kinase D1)
- PRKD2 (protein kinase D2)
- PRKD3 (protein kinase D3)
- SMG1 (SMG1 nonsense mediated mRNA decay associated PI3K related kinase)

Link: http://amigo.geneontology.org/amigo/term/GO:0004697
